# Abnormal Tumor Susceptibility MP:0002166

Organism: Mus musculus
Source: Enrichr library MGI Mammalian Phenotype Level 4 2024
Set type: genes associated with a phenotype
Resource: http://www.informatics.jax.org/

Genes (15):
Adam15 Atm Cd226 Ifngr1 Irf4 Lyst Nos2 Plet1 Psmb8 Psme1 Psme2 Relt Sirt2 Stat6 Tnxb
